Organism: Homo sapiens
Source: CellMarker 2.0
Tissue: Choroid
Condition: normal

Marker genes (2):
- BEST1 (bestrophin 1): experiment (PMID 31712411)
- RPE65 (retinoid isomerohydrolase RPE65): experiment (PMID 31712411)

Cell type: Retinal pigment epithelial cell, Choroid
Papers: Single-cell transcriptomics of the human retinal pigment epithelium and choroid in health and macular degeneration. Proceedings of the National Academy of Sciences of the United States of America 2019 (PMID 31712411)
